# regulation of Notch signaling pathway (GO:0008593)

Organism: Caenorhabditis elegans
Source: WormEnrichr library GO Biological Process AutoRIF Predicted zscore
Set type: genes predicted for the term from their co-expression with genes already linked to it

Genes (200):
aat-3, afd-1, agr-1, ags-3, alr-1, anoh-2, arrd-4, atf-6, baz-2, bed-2, bet-1, bet-2, bug-1, C05D9.7, C05E11.3, C06B8.7, C16H3.3, C33D9.5, C34F6.9, C35E7.4, C52B9.8, cam-1, cbp-1, cdc-14, cdc-25.2,
ced-11, ceh-20, ceh-27, ceh-34, ceh-58, ceh-6, cfz-2, chd-3, chd-7, chts-1, cls-3, cnt-2, coh-1, csk-1, cst-1, daf-1, daf-19, daf-3, ddr-2, dgn-1, din-1, dip-2, dlg-1, dpy-21, dpy-22,
dpy-27, dsh-1, ebax-1, efn-4, egl-27, egl-30, egl-46, elt-6, epc-1, eya-1, F07C6.4, F14B4.1, F20C5.6, F26F12.3, F31A3.5, F33G12.6, F46H5.4, F47G4.4, F52G3.1, F53B3.5, F57A8.1, F57G12.1, faxc-1, flcn-1, fmil-1,
gap-2, gei-4, gei-8, gldi-4, gogo-1, grdn-1, grk-1, hbl-1, hmp-1, hmr-1, hpk-1, hst-3.2, igcm-3, igcm-4, jac-1, jmjd-2, jmjd-3.1, K01A2.3, K09F5.6, K10C3.4, kal-1, ksr-1, lat-1, ldb-1, let-19,
let-418, let-526, lgl-1, lin-17, lin-59, lin-66, lit-1, lrch-1, lron-11, lsy-12, M02E1.1, mab-20, madd-2, magi-1, mbk-2, mec-8, mel-11, mig-10, mig-38, miz-1, myrf-2, ncam-1, ncx-3, nhl-3, nhr-20,
nhr-4, nhr-46, nlr-1, nsy-1, pac-1, pbrm-1, pha-4, pis-1, pkn-1, plx-2, pqn-15, pqn-41, pqn-65, pqn-80, ptp-3, pxd-1, R04E5.8, rabr-1, rgs-1, rig-1, rin-1, sam-10, sax-3, sax-7, scd-1,
scpl-3, sdn-1, set-16, set-19, set-20, sma-9, smp-1, snx-27, sor-1, spat-3, spc-1, sup-26, sup-37, sur-2, swsn-4, swsn-7, syd-2, syd-9, syg-2, T09B4.5, T26C12.3, tbx-2, ten-1, tlp-1, toca-1,
tol-1, tres-1, tsp-17, ttx-1, ttyh-1, twf-2, unc-26, unc-34, unc-40, unc-73, unc-84, vab-1, vab-15, vab-3, W03G11.4, W06H8.6, wnk-1, Y43F8C.3, Y67D8C.9, Y71A12B.18, zag-1, zfp-1, ZK287.1, ZK512.1, ztf-6
